Organism: Homo sapiens
Source: Enrichr library GO Biological Process 2026
Set type: genes annotated to a Gene Ontology biological process
Resource: http://www.geneontology.org/

Genes (54):
MMD, RB1, PIK3CA, ITGB1BP1, DDR2, GSKIP, TARBP2, MMD2, CHP1, TAB2, CEP43, TMIGD1, ALS2, CAMKK2, UVRAG, ADCYAP1, PTPRC, FGR, LCP2, SNX9, TRAF4, MAP2K3, TSPYL2, RAPGEF2, FIRRM,
RTRAF, SFN, DEPTOR, DBNDD2, LAT, AKT1S1, AGAP2, MTOR, ECT2, CDKN1A, CACUL1, PTK2B, PPIA, RAP1A, CEP85, RASSF2, RAP2C, NHERF1, PPM1E, CEACAM1, RAP2B, YWHAG, GAS6, THY1, EREG,
JTB, MRNIP, SMG8, TAF7

Gene list: Regulation of Protein Kinase Activity (GO:0045859)
